# positive regulation of dendritic cell differentiation

Organism: Homo sapiens
Source: miEAA, miRPathDB GO Biological process mature

microRNAs (2):
- hsa-miR-22-3p
- hsa-miR-324-3p
